# oxidoreductase activity, acting on the CH-CH group of donors, NAD or NADP as acceptor

Organism: Bos taurus
Source: Gene Ontology annotations
Aspect: molecular function
Evidence codes: IEA electronic annotation; ISS sequence or structural similarity

Catalysis of an oxidation-reduction (redox) reaction in which a CH-CH group acts as a hydrogen or electron donor and reduces NAD or NADP.

Genes annotated directly (1):
- BDH2 (3-hydroxybutyrate dehydrogenase 2): enables, ISS

Genes annotated directly: enables, IEA (8):
- TM7SF2 (transmembrane 7 superfamily member 2)
- PTGR1 (prostaglandin reductase 1)
- DHCR7 (7-dehydrocholesterol reductase)
- LBR (lamin B receptor)
- PTGR2 (prostaglandin reductase 2)
- DHCR24 (24-dehydrocholesterol reductase)
- A0AAA9SHN2
- SRD5A3 (steroid 5 alpha-reductase 3)

Further genes annotated to more specific terms (20):
- AKR1D1 (aldo-keto reductase family 1 member D1)
- BLVRA (biliverdin reductase A)
- BLVRB (biliverdin reductase B)
- DECR1 (2,4-dienoyl-CoA reductase 1)
- DECR2 (2,4-dienoyl-CoA reductase 2)
- DHDH (dihydrodiol dehydrogenase)
- DPYD (dihydropyrimidine dehydrogenase)
- DUS1L (dihydrouridine synthase 1 like)
- DUS2 (dihydrouridine synthase 2)
- DUS3L (dihydrouridine synthase 3 like)
- FASN (fatty acid synthase)
- MECR (mitochondrial trans-2-enoyl-CoA reductase)
- PECR (peroxisomal trans-2-enoyl-CoA reductase)
- PTGES2 (prostaglandin E synthase 2)
- PTGR3 (prostaglandin reductase 3)
- SRD5A1 (steroid 5 alpha-reductase 1)
- SRD5A2 (steroid 5 alpha-reductase 2)
- TBXAS1 (thromboxane A synthase 1)
- TECR (trans-2,3-enoyl-CoA reductase)
- TECRL (trans-2,3-enoyl-CoA reductase like)

Identifier: GO:0016628
Parent terms: is a oxidoreductase activity, acting on the CH-CH group of donors
Child terms with annotated genes: Delta24(24-1) sterol reductase activity (1); biliverdin reductase [NAD(P)H] activity (2); 2,4-dienoyl-CoA reductase (NADPH) activity (2); enoyl-[acyl-carrier-protein] reductase [NAD(P)H] activity (2); dihydropyrimidine dehydrogenase (NADP+) activity (1); trans-2-enoyl-CoA reductase (NADPH) activity (2); 2-alkenal reductase [NAD(P)H] activity (1); enone reductase activity (4); 12-hydroxyheptadecatrienoic acid synthase activity (2); trans-1,2-dihydrobenzene-1,2-diol dehydrogenase activity (1); 15-oxoprostaglandin 13-reductase [NAD(P)+] activity (4); 7-dehydrocholesterol reductase activity (1); Delta14-sterol reductase activity (2); Delta24-sterol reductase activity (1); polyprenol reductase activity (1); very-long-chain enoyl-CoA reductase activity (2); RNA dihydrouridine synthase activity (3); polyprenal reductase activity (1)
